# proliferating

Organism: Homo sapiens
Source: Harmonizome dataset Phosphosite Textmining Biological Term Annotations
Set type: biological term
Association: protein-biological term associations by occurrence of biological term in abstracts of publications describing phosphosite on protein
Measurement: association by text-mining

Genes (119):
KCNJ2, LYN, KIF11, PBK, ACACA, CEBPA, JUN, CREB1, ERBB2, PLK1, PITX2, CDK1, ENG, RELA, CUL5, PTPN11, GSK3A, NFKBIA, FOXO1, H3-3B, GSK3B, MUTYH, LIG1, PTK2, CCND1,
RPS6KB1, TPD52, PRKAA2, STK3, NR1I2, CCNE1, PDPK1, PPP1R14A, CDKN1B, SAMHD1, STMN1, SYN1, POLR2A, CDK7, ATF2, RAD18, HSP90AA1, MCM7, NR3C1, CHEK1, IRS1, MAF1, SRSF5, AR, ACTN4,
PHGDH, CASP9, SMAD3, ORC2, PDGFRB, AKT1, MAP2K4, SOX9, PAX3, CHEK2, RAF1, RUNX2, PPP1R12A, CDC34, RPS3, TACC3, BANF1, RBL2, CDK4, USF1, MAPK8, ESR1, ATM, MAPK9, PMAIP1,
CSF3R, APP, ESPL1, HMGA2, NR2C1, WASF1, ORC1, POLD3, ZNHIT1, H3C1, PARP10, CTTN, CCND3, MAPK3, TJP2, FEN1, H2AX, BAD, TP53, NOS3, MAPK1, MYOD1, PIK3C2A, PGAM1, RB1,
PKMYT1, RXRA, PIK3R1, CDK2, RAD9A, EGFR, MAPK14, SRF, VIM, CDKN1A, S100A11, RPS6, AURKB, RRM2, PTTG2, RUNX3, SIRT1, AURKA, PCNA
